regulation of sensory neuron axon guidance (GO:1905489)
Caenorhabditis elegans, WormEnrichr library GO Biological Process 2018

Set type: genes annotated to a Gene Ontology biological process

Genes (11):
- clec-38 (C-type lectin domain-containing protein 38)
- cwn-1 (Protein Wnt-1)
- egl-20 (Protein Wnt)
- lin-18 (Inactive tyrosine-protein kinase RYK)
- mig-1 (Frizzled-4)
- mom-5 (Protein mom-5)
- rpm-1 (E3 ubiquitin-protein ligase rpm-1)
- sax-3 (Protein sax-3)
- slt-1 (Slit homolog 1 protein)
- unc-40 (Netrin receptor unc-40)
- unc-6 (Netrin unc-6)
